Phenotype: ossification involved in bone maturation
Species: Danio rerio
Database: ZFIN single-gene phenotypes, by affected structure or process
Description: The formation of bone or of a bony substance, or the conversion of fibrous tissue or of cartilage into bone, involved in the progression of the skeleton from its formation to its mature state.
Identifier: GO:0043931
Synonyms: ossification involved in skeletal development
Parent terms: is a ossification; part of bone maturation
Child terms with annotated genes: bone mineralization involved in bone maturation (1)
Aspect: biological process

Genes whose perturbation gives this phenotype (4):
- myb (MYB proto-oncogene, transcription factor): (arrested) myb<t25127/t25127> ZDB-PUB-100910-45
- sin3b (SIN3 transcription regulator family member B): (delayed) sin3b<sbu65/sbu65> ZDB-PUB-170830-2
- vdra (vitamin D receptor a): (delayed) AB + MO1-vdra ZDB-PUB-121012-17
- sp7 (Sp7 transcription factor): (process quality) sp7<hu2790/hu2790>; zf259Tg ZDB-PUB-160320-10

Further genes annotated to more specific terms (1):
- col1a1a (collagen, type I, alpha 1a)
